Mild short stature
Homo sapiens, Enrichr library DisGeNET

Set type: genes associated with a disease
Resource: https://www.disgenet.org

Genes (16):
FGD1, MYO18B, IDS, COL9A2, COL1A1, COL1A2, PDE4D, FN1, EVC, COL9A3, COL10A1, EVC2, COMP, PRKAR1A, COL2A1, RTTN
